# normal protein localization to iMTOC

Organism: Schizosaccharomyces pombe
Source: PomBase single-locus phenotype annotations

A cell phenotype observed in the vegetative growth phase of the life cycle in which the localization of a protein to the interphase microtubule organizing center (iMTOC) is normal (i.e. indistinguishable from wild type).

Genes whose perturbation gives this phenotype (1):
- mto1 (gamma tubulin complex linker Mto1): mto1-9A2 (amino_acid_mutation, Not assayed or wild type, microscopy) PMID:19001497

Identifier: FYPO:0005708
Synonyms: normal protein localisation to iMTOC; normal protein localization to iMTOC during vegetative growth; normal protein localization to interphase microtubule organizing center
Parent terms: is a normal protein localization during vegetative growth
